Signature: Skin_VanGele04_30genes
Species: Homo sapiens
Database: GeneSigDB
Description: Table 2b List of Classic and Variant MCC classifier genes (Variant specific genes) *Spot location of each gene on either the Atlas Human (H) or Cancer (C) arrays. **GenBank accession number. ***Fold change was calculated by dividing the mean expression level of all Classic MCC cell lines to the mean expression level of all Variant MCC cell lines for Classic specific genes (and vice versa for Variant specific genes). ****Chromosomal location of each gene. *****Expression of a number of genes was confirmed by real-time quantitative RT?PCR. The Spearman rank correlation coefficient (%) was calculated between the array gene-expression levels and the real-time RT?PCR levels. ND  not done.
Tissue: Skin
Study organism: Human
Platform: Custom cDNA Array
Source paper: PMID 14755241, Table2b1

Genes (30):
- EPHA2 (EPH receptor A2)
- MYLK (myosin light chain kinase)
- CD59 (CD59 molecule (CD59 blood group))
- PSMA2 (proteasome 20S subunit alpha 2)
- AIMP1 (aminoacyl tRNA synthetase complex interacting multifunctional protein 1)
- CCND1 (cyclin D1)
- AKAP12 (A-kinase anchoring protein 12)
- CASP8 (caspase 8)
- PRNP (prion protein (Kanno blood group))
- MYC (MYC proto-oncogene, bHLH transcription factor)
- YBX3 (Y-box binding protein 3)
- CTNNA1 (catenin alpha 1)
- SPARC (secreted protein acidic and cysteine rich)
- CASP4 (caspase 4)
- MMP11 (matrix metallopeptidase 11)
- ITGB8 (integrin subunit beta 8)
- GSTO1 (glutathione S-transferase omega 1)
- FOSL1 (FOS like 1, AP-1 transcription factor subunit)
- VIM (vimentin)
- CCNB1 (cyclin B1)
- AXL (AXL receptor tyrosine kinase)
- TIMP1 (TIMP metallopeptidase inhibitor 1)
- CTSC (cathepsin C)
- HSPD1 (heat shock protein family D (Hsp60) member 1)
- FGFR1 (fibroblast growth factor receptor 1)
- CAPN2 (calpain 2)
- ELK3 (ETS transcription factor ELK3)
- MAPK9 (mitogen-activated protein kinase 9)
- ETS1 (ETS proto-oncogene 1, transcription factor)
- CCN1 (cellular communication network factor 1)
